intestinal type D enteroendocrine cell differentiation
Mus musculus, Gene Ontology annotations

The process in which relatively unspecialized cells acquire specialized structural and/or functional features of an intestinal type D enteroendocrine cell. Intestinal type D enteroendocrine cells are found in the gastrointestinal tract and in the pancreas and secrete somatostatin.

Identifier: GO:7770025
Parent terms: is a enteroendocrine cell differentiation; is a neuroendocrine cell differentiation
Child terms with annotated genes: pancreatic D cell differentiation (1)
Aspect: biological process
Evidence codes: IEA electronic annotation; IMP mutant phenotype; ISO sequence orthology

Genes annotated directly (1):
- Arx (aristaless related homeobox): involved in, IMP PMID:22387004; IEA; ISO

Further genes annotated to more specific terms (1):
- Rfx6 (regulatory factor X, 6)
